Relations of Homo sapiens BCAR1 in curated interaction databases, through Pathway Commons

BCAR1 interacts with AAGAB (BioGRID) [PMID 33001583]; AAMDC (BioGRID) [PMID 33001583]; AAR2 (BioGRID) [PMID 33001583]; ABCF2 (IntAct) [PMID 28007913]; ABI1 (BioGRID) [PMID 35831314]; ABL1 (BioGRID/HPRD) [PMID 7780740, 8810278]; ACOT2 (BioGRID) [PMID 33001583]; ACOT9 (IntAct) [PMID 28007913]; ACTB (IntAct) [PMID 18164686]; ACTBL2 (BioGRID) [PMID 35271311]; ACTG1 (IntAct) [PMID 28007913]; ACTN1 (IntAct/BioGRID) [PMID 28007913, 35831314]; ADD3 (IntAct) [PMID 28007913]; ADGRL2 (BioGRID) [PMID 33001583]; AFDN (IntAct) [PMID 28007913]; AGO1 (IntAct) [PMID 28007913]; AGO2 (IntAct) [PMID 28007913]; AGO3 (IntAct) [PMID 28007913]; AGO4 (IntAct) [PMID 28007913]; AIF1L (BioGRID) [PMID 33001583]; AJUBA (HPRD) [PMID 15728191]; AK6 (BioGRID) [PMID 33001583]; ALB (IntAct) [PMID 28007913]; ALDH1L2 (BioGRID) [PMID 33001583]; ALDOA (IntAct) [PMID 28007913].
BCAR1 interacts with ALG5 (BioGRID) [PMID 33001583]; ALK (BioGRID) [PMID 16105984]; AMPD2 (BioGRID) [PMID 33001583]; ANKS1A (BioGRID) [PMID 32296183]; ANXA1 (IntAct) [PMID 28007913]; AP1G2 (BioGRID) [PMID 33001583]; AP2A2 (BioGRID) [PMID 33001583]; AP2S1 (IntAct) [PMID 28007913]; AP3S1 (BioGRID) [PMID 33001583]; APEX1 (BioGRID) [PMID 28986522]; APOBEC3H (BioGRID) [PMID 33001583]; APP (BioGRID) [PMID 33001583]; APPL1 (BioGRID) [PMID 35271311]; ARF4 (IntAct) [PMID 28007913]; ARHGAP32 (BioGRID/HPRD) [PMID 12446789, 12819203]; ARHGEF1 (BioGRID) [PMID 33001583]; ARHGEF11 (IntAct) [PMID 28007913]; ARHGEF2 (BioGRID) [PMID 33001583]; ARID3A (BioGRID) [PMID 33001583]; ARL6IP1 (BioGRID) [PMID 33001583]; ARMCX1 (IntAct) [PMID 28007913]; ARMCX3 (BioGRID) [PMID 22863883]; ARPC1A (BioGRID) [PMID 33001583, 35271311]; ARPC1B (BioGRID) [PMID 35271311]; ARPC5 (BioGRID) [PMID 33001583].
BCAR1 interacts with ARPC5L (IntAct) [PMID 28007913]; ASCC3 (IntAct) [PMID 28007913]; ASF1B (BioGRID) [PMID 33001583]; ASIC2 (BioGRID) [PMID 33001583]; ASS1 (BioGRID) [PMID 33001583]; ATG2B (BioGRID) [PMID 33001583]; ATL2 (BioGRID) [PMID 33001583]; ATP5MJ (BioGRID) [PMID 33001583]; ATP6V0D1 (IntAct) [PMID 28007913]; ATP6V1E1 (IntAct) [PMID 28007913]; BAIAP2L1 (BioGRID) [PMID 33001583]; BCAR3 (IntAct/DIP/BioGRID) [PMID 12517963, 22081014, 28514442, 33961781, 35271311]; BIRC7 (BioGRID) [PMID 33001583]; BLNK (HPRD) [PMID 11071869]; BMX (BioGRID) [PMID 22974441]; BRD4 (BioGRID) [PMID 33001583]; BRK1 (BioGRID) [PMID 33001583]; BRSK2 (BioGRID) [PMID 33001583]; BSG (IntAct) [PMID 28007913]; BTF3 (BioGRID) [PMID 33644029]; C12orf43 (BioGRID) [PMID 33001583]; C5orf24 (BioGRID) [PMID 33001583]; C7orf50 (BioGRID) [PMID 33001583]; C8orf33 (BioGRID) [PMID 33001583]; C9 (BioGRID) [PMID 33001583].
BCAR1 interacts with C9orf78 (BioGRID) [PMID 33001583]; CACNA2D1 (IntAct) [PMID 28007913]; CALD1 (IntAct) [PMID 28007913]; CALR (IntAct) [PMID 28007913]; CALU (IntAct) [PMID 28007913]; CAPN1 (IntAct) [PMID 28007913]; CAPZB (IntAct) [PMID 28007913]; CASK (BioGRID) [PMID 33001583]; CASP3 (HPRD) [PMID 10712510]; CASS4 (BioGRID) [PMID 33001583]; CBL (BioGRID) [PMID 8683103]; CBLB (BioGRID) [PMID 33001583]; CCDC124 (IntAct) [PMID 28007913]; CCDC70 (BioGRID) [PMID 33001583]; CCN1 (IntAct) [PMID 28007913]; CCNF (BioGRID) [PMID 36114006]; CCT7 (IntAct) [PMID 28007913]; CD2AP (BioGRID/HPRD) [PMID 10339567, 12618476]; CD47 (BioGRID) [PMID 33001583]; CDC42 (IntAct/BioGRID) [PMID 17038317]; CDC42BPB (IntAct) [PMID 28007913]; CDH1 (BioGRID) [PMID 35831314]; CDK11A (IntAct) [PMID 28007913]; CDK2AP2 (BioGRID) [PMID 33001583]; CDK7 (BioGRID) [PMID 33001583].
BCAR1 interacts with CDKN2AIPNL (BioGRID) [PMID 33001583]; CENPH (BioGRID) [PMID 33001583]; CEP170 (BioGRID) [PMID 33001583]; CEP290 (IntAct) [PMID 28007913]; CETN2 (IntAct) [PMID 28007913]; CFAP20 (BioGRID) [PMID 33001583]; CGNL1 (IntAct) [PMID 28007913]; CHAF1B (BioGRID) [PMID 33001583]; CHAMP1 (BioGRID) [PMID 33001583]; CHD7 (BioGRID) [PMID 33001583]; CHML (BioGRID) [PMID 33001583]; CHMP1A (BioGRID) [PMID 33001583]; CHTF8 (BioGRID) [PMID 33001583]; CIP2A (BioGRID) [PMID 33001583]; CLIC1 (IntAct) [PMID 28007913]; CLPTM1 (BioGRID) [PMID 33001583]; CNP (IntAct) [PMID 28007913]; COPB1 (IntAct/BioGRID) [PMID 32296183]; COPG1 (IntAct) [PMID 28007913]; COQ3 (BioGRID) [PMID 33001583]; COQ8A (BioGRID) [PMID 33001583]; COX7A2 (BioGRID) [PMID 33001583]; CPSF4 (BioGRID) [PMID 33001583]; CRIP2 (IntAct) [PMID 28007913]; CRK (IntAct/DIP/BioGRID/HPRD) [PMID 8631823, 8943292, 9581808, 9920935, 10085298, 10208419 and 24 more].
BCAR1 interacts with CRKL (IntAct/BioGRID/HPRD) [PMID 8810278, 8943292, 9020138, 9498705, 10753828, 18835194 and 2 more]; CRLF3 (BioGRID) [PMID 33001583]; CRYZL1 (BioGRID) [PMID 33001583]; CSPG4 (HPRD) [PMID 10587647]; CSRP1 (IntAct) [PMID 28007913]; CSRP2 (IntAct) [PMID 28007913]; CTNNB1 (BioGRID) [PMID 35831314]; CTPS2 (BioGRID) [PMID 33001583]; CTSB (IntAct) [PMID 28007913]; CTTN (IntAct) [PMID 28007913]; CXXC4 (BioGRID) [PMID 33001583]; DCAF8 (BioGRID) [PMID 33001583]; DCP1B (BioGRID) [PMID 33001583]; DDI2 (BioGRID) [PMID 33001583]; DDX19A (BioGRID) [PMID 33001583]; DDX27 (BioGRID) [PMID 33001583]; DECR1 (IntAct) [PMID 28007913]; DERA (BioGRID) [PMID 33001583]; DHTKD1 (BioGRID) [PMID 33001583]; DHX29 (IntAct) [PMID 28007913]; DHX33 (BioGRID) [PMID 33001583]; DHX36 (IntAct) [PMID 28007913]; DHX37 (BioGRID) [PMID 33001583]; DIPK2A (IntAct) [PMID 29666759]; DMD (BioGRID) [PMID 33001583].
BCAR1 interacts with DNAJA1 (IntAct) [PMID 28007913]; DNAJB4 (IntAct) [PMID 28007913]; DNTTIP2 (BioGRID) [PMID 33001583]; DOCK1 (BioGRID/HPRD) [PMID 11146654, 12615911]; DOCK2 (BioGRID) [PMID 33001583]; DOK7 (BioGRID) [PMID 28808245]; DPM1 (IntAct) [PMID 28007913]; DSC1 (IntAct) [PMID 28007913]; DUS2 (BioGRID) [PMID 33001583]; DYNLRB2 (BioGRID) [PMID 33001583]; DYSF (BioGRID) [PMID 33001583]; E2F2 (IntAct/BioGRID/HPRD) [PMID 16169070]; EARS2 (BioGRID) [PMID 33001583]; ECHDC1 (BioGRID) [PMID 33001583]; ECSIT (BioGRID) [PMID 33001583]; EDF1 (IntAct) [PMID 28007913]; EEIG1 (IntAct/BioGRID) [PMID 32296183]; EFS (IntAct/BioGRID/HPRD) [PMID 16169070]; EGFR (IntAct) [PMID 15657067]; EIF1AY (BioGRID) [PMID 33001583]; EIF2B5 (BioGRID) [PMID 33001583]; EIF3CL (BioGRID) [PMID 33001583]; EIF3D (IntAct) [PMID 28007913]; EIF3F (IntAct) [PMID 28007913]; EIF3H (IntAct) [PMID 28007913].
BCAR1 interacts with EIF4E2 (BioGRID) [PMID 33001583]; EIF4G1 (IntAct) [PMID 28007913]; EIF4G2 (IntAct) [PMID 28007913]; ELOC (IntAct) [PMID 28007913]; ENPP1 (BioGRID) [PMID 33001583]; EPB41 (IntAct) [PMID 28007913]; EPB41L4B (BioGRID) [PMID 33001583]; EPHX1 (BioGRID) [PMID 33001583]; EPN1 (IntAct/BioGRID) [PMID 22863883, 28007913]; EPRS1 (IntAct) [PMID 28007913]; ERBB2 (BioGRID) [PMID 26716506]; ERCC4 (BioGRID) [PMID 33001583]; ERGIC1 (BioGRID) [PMID 33001583]; ERGIC3 (BioGRID) [PMID 33001583]; ESR1 (BioGRID/HPRD) [PMID 15020686, 19331827]; ESRP2 (BioGRID) [PMID 33001583]; ESS2 (BioGRID) [PMID 33001583]; ETF1 (IntAct) [PMID 28007913]; ETNPPL (BioGRID) [PMID 33001583]; EWSR1 (IntAct) [PMID 28007913]; EZH2 (BioGRID) [PMID 33001583]; FAIM (BioGRID) [PMID 33001583]; FAM120A (IntAct) [PMID 28007913]; FAM50B (BioGRID) [PMID 33001583]; FAM83D (BioGRID) [PMID 33001583].
BCAR1 interacts with FAM90A1 (IntAct/BioGRID) [PMID 32296183]; FARSB (IntAct) [PMID 28007913]; FBXL7 (BioGRID) [PMID 33001583]; FBXO22 (BioGRID) [PMID 33001583]; FECH (BioGRID) [PMID 33001583]; FES (HPRD) [PMID 8999909]; FGD5 (IntAct) [PMID 28007913]; FGFR1 (BioGRID) [PMID 36736316]; FGFR2 (BioGRID) [PMID 36736316]; FGFR3 (BioGRID) [PMID 36736316]; FGFR4 (BioGRID) [PMID 36736316]; FHOD1 (IntAct) [PMID 28007913]; FKBP15 (BioGRID) [PMID 33001583]; FKBP2 (BioGRID) [PMID 33001583]; FKBP3 (IntAct) [PMID 28007913]; FLAD1 (BioGRID) [PMID 33001583]; FLII (IntAct) [PMID 28007913]; FLNB (IntAct) [PMID 28007913]; FLOT1 (BioGRID) [PMID 33001583]; FMNL3 (IntAct) [PMID 28007913]; FN1 (IntAct) [PMID 28007913]; FOXK2 (BioGRID) [PMID 33001583]; FSCN1 (IntAct) [PMID 28007913]; FXN (BioGRID) [PMID 33001583]; FXR2 (IntAct) [PMID 28007913].
BCAR1 interacts with FXYD6 (IntAct/BioGRID/HPRD) [PMID 16169070]; FYB1 (HPRD) [PMID 16020549]; FYN (IntAct/BioGRID/HPRD) [PMID 9020138, 9188452, 9360983, 10739664, 17474147, 31413325 and 2 more]; GAA (BioGRID) [PMID 33001583]; GADD45GIP1 (BioGRID) [PMID 33001583]; GAK (IntAct/BioGRID) [PMID 28007913, 33001583]; GALM (BioGRID) [PMID 33001583]; GALNT2 (BioGRID) [PMID 33001583]; GAMT (BioGRID) [PMID 33001583]; GAPDH (IntAct) [PMID 28007913]; GARRE1 (BioGRID) [PMID 29395067]; GATD1 (BioGRID) [PMID 33001583]; GCFC2 (BioGRID) [PMID 33001583]; GDPD1 (BioGRID) [PMID 33001583]; GGA1 (BioGRID) [PMID 33001583]; GIGYF2 (IntAct) [PMID 28007913]; GINS4 (BioGRID) [PMID 33001583]; GLIS2 (IntAct/BioGRID) [PMID 28808245, 32296183]; GLT8D1 (BioGRID) [PMID 33001583]; GLUD1 (IntAct) [PMID 28007913]; GLUD2 (IntAct) [PMID 28007913]; GMPR2 (BioGRID) [PMID 22863883, 33001583]; GNAT1 (BioGRID) [PMID 33001583]; GNB1L (BioGRID) [PMID 33001583]; GNB3 (BioGRID) [PMID 33001583].
BCAR1 interacts with GNE (BioGRID) [PMID 33001583]; GNG10 (BioGRID) [PMID 33001583]; GNG5 (BioGRID) [PMID 33001583]; GNL1 (BioGRID) [PMID 33001583]; GOLGA4 (BioGRID) [PMID 33001583]; GOLPH3L (BioGRID) [PMID 33001583]; GOPC (BioGRID) [PMID 33001583]; GPT2 (BioGRID) [PMID 33001583]; GRB2 (BioGRID/HPRD) [PMID 8700507, 10085298, 10822386, 11071869, 16105984, 35831314]; GRK4 (BioGRID) [PMID 33001583]; GRSF1 (IntAct) [PMID 28007913]; GSK3A (BioGRID) [PMID 33001583]; GSK3B (BioGRID) [PMID 33001583]; GSN (HPRD) [PMID 11577104]; GTF2A1 (BioGRID) [PMID 33001583]; GUSB (BioGRID) [PMID 33001583]; GXYLT1 (BioGRID) [PMID 33001583]; H2AC4 (BioGRID) [PMID 33001583]; H2AC8 (BioGRID) [PMID 33001583]; H2AX (BioGRID) [PMID 33001583]; H2BC5 (BioGRID) [PMID 33001583]; HAGH (BioGRID) [PMID 33001583]; HAUS1 (BioGRID) [PMID 33001583]; HAUS5 (BioGRID) [PMID 33001583]; HBB (IntAct) [PMID 28007913].
BCAR1 interacts with HBD (IntAct/BioGRID) [PMID 28007913, 33001583]; HCK (BioGRID/HPRD) [PMID 9020138]; HIP1 (BioGRID) [PMID 33001583]; HIP1R (BioGRID) [PMID 33001583]; HIRIP3 (BioGRID) [PMID 33001583]; HMGB1 (IntAct) [PMID 28007913]; HMGN2 (BioGRID) [PMID 33001583]; HNF4A (BIND) [PMID 14988562]; HNRNPL (BioGRID) [PMID 28611215]; HPS6 (BioGRID) [PMID 33001583]; HS1BP3 (BioGRID) [PMID 33001583]; HSP90AA1 (IntAct) [PMID 28007913]; HSP90AB2P (IntAct) [PMID 28007913]; HSPA5 (IntAct/BioGRID/HPRD) [PMID 16169070]; HTATIP2 (BioGRID) [PMID 33001583]; HTRA1 (IntAct) [PMID 28007913]; HTRA4 (BioGRID) [PMID 33001583]; HTT (BioGRID) [PMID 33001583]; HULC (BioGRID) [PMID 32572027]; HYOU1 (IntAct/BioGRID) [PMID 22863883, 28007913]; ID2 (BioGRID) [PMID 10502414]; IDH2 (IntAct) [PMID 28007913]; IFITM3 (BioGRID) [PMID 34709727]; IFT172 (BioGRID) [PMID 33001583]; IFT46 (BioGRID) [PMID 33001583].
BCAR1 interacts with IGSF8 (BioGRID) [PMID 33001583]; INA (BioGRID) [PMID 33001583]; INPP5K (IntAct) [PMID 28007913]; INPPL1 (IntAct/BioGRID/HPRD) [PMID 11158326]; INTS5 (BioGRID) [PMID 33001583]; INTS7 (BioGRID) [PMID 33001583]; IQGAP1 (IntAct) [PMID 28007913]; IRGQ (BioGRID) [PMID 33001583]; IST1 (BioGRID) [PMID 33001583]; ISY1 (BioGRID) [PMID 33001583]; ITGAV (BioGRID) [PMID 16600665]; ITGB5 (HPRD) [PMID 11146654]; JUND (BioGRID) [PMID 33001583]; JUP (BioGRID) [PMID 35831314]; KANK1 (IntAct) [PMID 28007913]; KATNAL2 (IntAct) [PMID 28007913]; KCNH1 (BioGRID) [PMID 33001583]; KCTD1 (BioGRID) [PMID 33001583]; KCTD12 (IntAct) [PMID 28007913]; KCTD3 (BioGRID) [PMID 33001583]; KIF13A (BioGRID) [PMID 22863883]; KIF14 (BioGRID) [PMID 31586073]; KIF1A (IntAct) [PMID 28007913]; KIF1B (IntAct) [PMID 28007913]; KIF1C (IntAct) [PMID 28007913].
BCAR1 interacts with KIF21A (BioGRID) [PMID 33001583]; KIF22 (BioGRID) [PMID 33001583]; KIF2C (BioGRID) [PMID 33001583]; KIF4A (BioGRID) [PMID 33001583]; KIFAP3 (BioGRID) [PMID 35271311]; KIN (BioGRID) [PMID 33001583]; KNSTRN (BioGRID) [PMID 33001583]; KRBA2 (IntAct) [PMID 28007913]; KRT14 (BioGRID) [PMID 33001583]; LAMB1 (BioGRID) [PMID 33001583]; LARP4B (BioGRID) [PMID 33001583]; LCK (BioGRID/HPRD) [PMID 9020138]; LCMT1 (BioGRID) [PMID 33001583]; LDHA (IntAct) [PMID 28007913]; LEMD2 (IntAct) [PMID 28007913]; LGALSL (BioGRID) [PMID 33001583]; LIMS1 (BioGRID) [PMID 33001583]; LIN7A (BioGRID) [PMID 33001583]; LIPT2 (BioGRID) [PMID 33001583]; LMAN1 (IntAct) [PMID 28007913]; LRBA (BioGRID) [PMID 33001583]; LRIG2 (BioGRID) [PMID 33001583]; LRRC10 (BioGRID) [PMID 33001583]; LRRC59 (IntAct) [PMID 28007913]; LRRFIP2 (IntAct) [PMID 28007913].
BCAR1 interacts with LSS (BioGRID) [PMID 33001583]; LUC7L (IntAct) [PMID 28007913]; LYN (BioGRID/HPRD) [PMID 9020138, 9581808]; MACF1 (IntAct) [PMID 28007913]; MAGED2 (BioGRID) [PMID 33001583]; MAGOHB (BioGRID) [PMID 33001583]; MAGT1 (BioGRID) [PMID 33001583]; MAN2B1 (BioGRID) [PMID 33001583]; MANSC4 (BioGRID) [PMID 33001583]; MAP3K3 (BioGRID) [PMID 33001583]; MAPK14 (IntAct/BioGRID) [PMID 26496610]; MAPK3 (BioGRID) [PMID 33001583]; MAPK8 (BioGRID) [PMID 11432831]; MAPKAPK2 (BioGRID) [PMID 33001583]; MARCKSL1 (IntAct) [PMID 28007913]; MARK1 (BioGRID) [PMID 33001583]; MDM2 (BioGRID) [PMID 23652204]; MDP1 (BioGRID) [PMID 33001583]; MEA1 (BioGRID) [PMID 33001583]; MED12L (BioGRID) [PMID 33001583]; MED18 (BioGRID) [PMID 33001583]; MED24 (BioGRID) [PMID 33001583]; MEPCE (BioGRID) [PMID 33001583]; MESD (BioGRID) [PMID 33001583]; METTL16 (BioGRID) [PMID 33001583].
BCAR1 interacts with MEX3B (BioGRID) [PMID 29395067]; MGST1 (BioGRID) [PMID 33001583]; MICAL2 (IntAct) [PMID 28007913]; MID1IP1 (BioGRID) [PMID 33001583]; MLST8 (BioGRID) [PMID 33001583]; MMP14 (IntAct/BioGRID/HPRD) [PMID 18164686]; MON2 (BioGRID) [PMID 33001583]; MOV10 (IntAct/BioGRID) [PMID 28007913, 33001583]; MPP1 (BioGRID) [PMID 33001583]; MPRIP (IntAct) [PMID 28007913]; MRPL18 (BioGRID) [PMID 33001583]; MRPL22 (BioGRID) [PMID 33001583]; MRPL23 (BioGRID) [PMID 33001583]; MRPL24 (BioGRID) [PMID 33001583]; MRPL48 (BioGRID) [PMID 33001583]; MRPS10 (BioGRID) [PMID 33001583]; MSI1 (BioGRID) [PMID 33001583]; MTA1 (BioGRID) [PMID 33001583]; MTOR (BioGRID) [PMID 33001583]; MTR (BioGRID) [PMID 33001583]; MVD (BioGRID) [PMID 33001583]; MYEF2 (BioGRID) [PMID 33001583]; MYH11 (IntAct) [PMID 28007913]; MYO18A (IntAct) [PMID 28007913]; MYO1C (IntAct) [PMID 28007913].
BCAR1 interacts with MYO6 (IntAct) [PMID 28007913]; NACA4P (BioGRID) [PMID 33001583]; NAP1L1 (IntAct) [PMID 28007913]; NAPA (IntAct) [PMID 28007913]; NAPB (IntAct) [PMID 28007913]; NAV1 (BioGRID) [PMID 33001583]; NCAPH2 (BioGRID) [PMID 33001583]; NCBP3 (BioGRID) [PMID 33001583]; NCK1 (BioGRID/HPRD) [PMID 12135674, 22974441]; NCK2 (IntAct/BioGRID) [PMID 32296183]; NCL (IntAct) [PMID 28007913]; NDUFA7 (BioGRID) [PMID 33001583]; NDUFB7 (BioGRID) [PMID 33001583]; NECAP1 (BioGRID) [PMID 33001583]; NEDD9 (BioGRID/HPRD) [PMID 9020138, 10502414, 33961781]; NEFL (BioGRID) [PMID 33001583]; NELFE (BioGRID) [PMID 33001583]; NEXN (IntAct) [PMID 28007913]; NFS1 (BioGRID) [PMID 33001583]; NFYA (BioGRID) [PMID 33001583]; NISCH (BioGRID) [PMID 33001583]; NLRC3 (BioGRID) [PMID 33001583]; NLRP10 (BioGRID) [PMID 33001583]; NME2P1 (BioGRID) [PMID 33001583]; NME3 (BioGRID) [PMID 33001583].
BCAR1 interacts with NOL8 (BioGRID) [PMID 33001583]; NOP9 (BioGRID) [PMID 33001583]; NPC2 (BioGRID) [PMID 33001583]; NPHP1 (BioGRID/HPRD) [PMID 10739664, 11493697, 18477472]; NPHP4 (IntAct) [PMID 15661758]; NSMCE2 (BioGRID) [PMID 33001583]; NUDT10 (BioGRID) [PMID 33001583]; NUDT16 (BioGRID) [PMID 33001583]; NUF2 (BioGRID) [PMID 33001583]; NUFIP2 (BioGRID) [PMID 33001583]; NUMB (IntAct) [PMID 28007913]; NUMBL (BioGRID) [PMID 33001583]; NUP210 (BioGRID) [PMID 33001583]; NUP35 (BioGRID) [PMID 33001583]; NUP58 (BioGRID) [PMID 33001583]; OCRL (IntAct) [PMID 28007913]; ONECUT1 (BIND) [PMID 14988562]; OR2T1 (BioGRID) [PMID 33001583]; ORMDL2 (BioGRID) [PMID 33001583]; OSTF1 (BioGRID) [PMID 33001583]; OTUD6B (BioGRID) [PMID 33001583]; OTUD7A (BioGRID) [PMID 33001583]; P4HA2 (IntAct/BioGRID) [PMID 28007913, 33001583]; P4HB (IntAct) [PMID 28007913]; PA2G4 (IntAct) [PMID 28007913].
BCAR1 interacts with PABPC1 (IntAct) [PMID 28007913]; PABPC3 (IntAct) [PMID 28007913]; PAF1 (BioGRID) [PMID 33001583]; PAK1IP1 (BioGRID) [PMID 33001583]; PAK2 (BioGRID) [PMID 33001583]; PALM2AKAP2 (IntAct) [PMID 28007913]; PALS2 (BioGRID) [PMID 33001583]; PBXIP1 (IntAct) [PMID 28007913]; PCK2 (BioGRID) [PMID 33001583]; PCLAF (BioGRID) [PMID 33001583]; PDCL (BioGRID) [PMID 33001583]; PDE4DIP (IntAct) [PMID 28007913]; PDIA5 (BioGRID) [PMID 33001583]; PDIA6 (IntAct) [PMID 28007913]; PDXK (BioGRID) [PMID 33001583]; PEAK1 (IntAct/DIP) [PMID 20534451]; PER1 (BioGRID) [PMID 33001583]; PEX19 (BioGRID) [PMID 33001583]; PFN1 (IntAct) [PMID 28007913]; PGD (IntAct) [PMID 28007913]; PGK1 (IntAct) [PMID 28007913]; PHC2 (BioGRID) [PMID 33001583]; PHIP (BioGRID) [PMID 33001583]; PIH1D1 (BioGRID) [PMID 33001583]; PIK3R1 (BioGRID/HPRD) [PMID 10799562, 11071869, 35831314].
BCAR1 interacts with PIR (BioGRID) [PMID 33001583]; PITPNA (BioGRID) [PMID 33001583]; PKD1 (HPRD) [PMID 11113628]; PKN3 (BioGRID) [PMID 30422386]; PLBD2 (BioGRID) [PMID 33001583]; PLD4 (BioGRID) [PMID 33001583]; PLK1 (BioGRID) [PMID 33001583]; PLOD3 (IntAct) [PMID 28007913]; PLPP3 (HPRD) [PMID 16099422]; PNPT1 (IntAct) [PMID 28007913]; POGLUT3 (BioGRID) [PMID 33001583]; POLD2 (BioGRID) [PMID 33001583]; POLD3 (BioGRID) [PMID 33001583]; POLR1E (BioGRID) [PMID 33001583]; POLR2A (BioGRID) [PMID 33001583]; POLR3D (BioGRID) [PMID 33001583]; PON2 (BioGRID) [PMID 33001583]; PPFIA1 (BioGRID) [PMID 33001583]; PPIF (BioGRID) [PMID 33001583]; PPM1G (IntAct) [PMID 28007913]; PPP1CA (IntAct) [PMID 28007913]; PPP1R12C (BioGRID) [PMID 33001583]; PPP1R15A (IntAct/BioGRID/HPRD) [PMID 16169070]; PPP1R18 (IntAct) [PMID 28007913]; PPP1R21 (BioGRID) [PMID 33001583].
BCAR1 interacts with PPP2CA (IntAct) [PMID 28007913]; PPP2CB (IntAct) [PMID 28007913]; PPP2R3B (HPRD) [PMID 11593413]; PPP3CB (BioGRID) [PMID 33001583]; PRAM1 (IntAct/BioGRID) [PMID 32296183]; PRDX2 (IntAct) [PMID 28007913]; PRDX6 (IntAct) [PMID 28007913]; PRKRA (IntAct) [PMID 28007913]; PRPS2 (BioGRID) [PMID 33001583]; PRRC2C (IntAct) [PMID 28007913]; PRXL2B (BioGRID) [PMID 33001583]; PSMD11 (IntAct) [PMID 28007913]; PSMD14 (BioGRID) [PMID 30745168]; PSMD4 (IntAct) [PMID 28007913]; PSME3IP1 (BioGRID) [PMID 33001583]; PSMG2 (BioGRID) [PMID 33001583]; PSPC1 (BioGRID) [PMID 33001583]; PTEN (BioGRID) [PMID 9927060]; PTGES2 (BioGRID) [PMID 33001583]; PTK2 (BIND/IntAct/BioGRID/HPRD) [PMID 8649427, 8810278, 9148935, 9285683, 10753828, 11514617 and 8 more]; PTK2B (BioGRID/HPRD) [PMID 8995252, 9020138, 11036077, 12893833]; PTMA (IntAct) [PMID 28007913]; PTPN1 (IntAct/BioGRID/HPRD) [PMID 8940134, 9407132, 9418872, 10889023, 15866871]; PTPN11 (BioGRID) [PMID 9188452]; PTPN12 (IntAct/BioGRID/HPRD) [PMID 8887669, 9285683, 9748319, 12714323, 27880917].
BCAR1 interacts with PTPN14 (IntAct) [PMID 28007913]; PTPN23 (BioGRID) [PMID 33001583]; PTPRA (HPRD) [PMID 10787408]; PTPRF (HPRD) [PMID 10822386]; PTPRH (BioGRID/HPRD) [PMID 11278335]; PWWP3B (BioGRID) [PMID 33001583]; PXN (BioGRID/HPRD) [PMID 8810278, 9759889, 11577104, 34079125, 35831314]; PYCR3 (BioGRID) [PMID 33001583]; QKI (IntAct) [PMID 28007913]; QNG1 (BioGRID) [PMID 33001583]; QTRT1 (BioGRID) [PMID 33001583]; QTRT2 (BioGRID) [PMID 33001583]; RAB3GAP1 (BioGRID) [PMID 33001583]; RAB8A (BioGRID) [PMID 33001583]; RABEPK (BioGRID) [PMID 33001583]; RABGEF1 (BioGRID) [PMID 33001583]; RABGGTA (BioGRID) [PMID 33001583]; RAC1 (BioGRID) [PMID 33001583]; RAI14 (IntAct) [PMID 28007913]; RAN (BioGRID) [PMID 11032817]; RAP1B (BioGRID) [PMID 33001583]; RAP2C (BioGRID) [PMID 33001583]; RAPGEF1 (BioGRID/HPRD) [PMID 9748234]; RBBP6 (BioGRID) [PMID 33001583]; RBM22 (BioGRID) [PMID 33001583].
BCAR1 interacts with RBM39 (IntAct) [PMID 28007913]; RBMS3 (BioGRID) [PMID 33001583]; RCN1 (IntAct) [PMID 28007913]; RDH13 (BioGRID) [PMID 33001583]; RDX (IntAct) [PMID 28007913]; RIOK1 (BioGRID) [PMID 33001583]; RIOK2 (BioGRID) [PMID 33001583]; RIOK3 (BioGRID) [PMID 33001583]; RLIG1 (BioGRID) [PMID 33001583]; RNASET2 (BioGRID) [PMID 33001583]; RNF32 (BioGRID) [PMID 33001583]; RNGTT (BioGRID) [PMID 33001583]; RPIA (BioGRID) [PMID 33001583]; RPL10A (IntAct) [PMID 28007913]; RPL13A (IntAct) [PMID 28007913]; RPL18A (IntAct) [PMID 28007913]; RPL26 (IntAct/BioGRID) [PMID 28007913, 33001583]; RPL27 (IntAct) [PMID 28007913]; RPL39 (IntAct) [PMID 28007913]; RPL39P5 (IntAct) [PMID 28007913]; RPL5 (IntAct) [PMID 28007913]; RPL7 (IntAct) [PMID 28007913]; RPLP2 (IntAct) [PMID 28007913]; RPS11 (IntAct) [PMID 28007913]; RPS17 (IntAct) [PMID 28007913].
BCAR1 interacts with RPS6 (IntAct) [PMID 28007913]; RPS6KA1 (BioGRID) [PMID 36736316]; RPS6KA3 (BioGRID) [PMID 33001583, 36736316]; RPS6KA4 (BioGRID) [PMID 36736316]; RRAGD (BioGRID) [PMID 33001583]; S100A11 (BioGRID) [PMID 33001583]; SAFB2 (BioGRID) [PMID 33001583]; SAMD9L (IntAct) [PMID 28007913]; SAR1B (BioGRID) [PMID 33001583]; SARS1 (IntAct) [PMID 28007913]; SCHIP1 (BioGRID) [PMID 33001583]; SDC3 (BioGRID) [PMID 11278335]; SDF2L1 (BioGRID) [PMID 33001583]; SEC24A (BioGRID) [PMID 33001583]; SEC24B (BioGRID) [PMID 33001583]; SELENOI (BioGRID) [PMID 33001583]; SENP3 (BioGRID) [PMID 33001583]; SEPHS1 (BioGRID) [PMID 33001583]; SET (IntAct) [PMID 28007913]; SETD1B (BioGRID) [PMID 33001583]; SFN (IntAct/BioGRID) [PMID 15778465, 36931259]; SGTB (BioGRID) [PMID 33001583]; SH2D3A (BioGRID/HPRD) [PMID 10187783, 33961781]; SH2D3C (IntAct/DIP/BioGRID/HPRD) [PMID 10692442, 22081014, 33961781]; SH3BGRL2 (BioGRID) [PMID 33001583].
BCAR1 interacts with SH3BGRL3 (IntAct) [PMID 28007913]; SH3KBP1 (BioGRID/HPRD) [PMID 11071869, 12618476, 35831314]; SHMT1 (BioGRID) [PMID 33001583]; SHROOM2 (IntAct) [PMID 28007913]; SIPA1 (IntAct) [PMID 28007913]; SKA3 (BioGRID) [PMID 33001583]; SKIC2 (BioGRID) [PMID 33001583]; SLC25A11 (IntAct) [PMID 28007913]; SLC25A12 (BioGRID) [PMID 33001583]; SLC25A19 (BioGRID) [PMID 33001583]; SLC27A2 (BioGRID) [PMID 33001583]; SLC30A1 (BioGRID) [PMID 33001583]; SLC34A1 (BioGRID) [PMID 33001583]; SLC35E1 (BioGRID) [PMID 33001583]; SLC7A1 (BioGRID) [PMID 33001583]; SLC7A5 (BioGRID) [PMID 33001583]; SLFN5 (IntAct) [PMID 28007913]; SLIT1 (BioGRID) [PMID 33001583]; SLPI (BioGRID) [PMID 35831314]; SLX4 (BioGRID) [PMID 33001583]; SMAD9 (BioGRID) [PMID 33001583]; SMC5 (BioGRID) [PMID 33001583]; SND1 (IntAct) [PMID 28007913]; SNX18 (IntAct) [PMID 28007913]; SNX24 (BioGRID) [PMID 33001583].
BCAR1 interacts with SOS1 (BioGRID/HPRD) [PMID 11071869, 35831314]; SPATA18 (BioGRID) [PMID 33001583]; SPATA32 (BioGRID) [PMID 33001583]; SPCS1 (BioGRID) [PMID 33001583]; SPIRE1 (IntAct) [PMID 28007913]; SPTAN1 (IntAct) [PMID 28007913]; SPTBN1 (IntAct) [PMID 28007913]; SPTLC1 (BioGRID) [PMID 33001583]; SPTLC2 (BioGRID) [PMID 33001583]; SRC (BIND/IntAct/BioGRID/HPRD) [PMID 9148935, 10085298, 10487518, 10542110, 10739664, 11514617 and 9 more]; SRCIN1 (IntAct/BioGRID/HPRD) [PMID 14657239]; SRGAP1 (IntAct) [PMID 28007913]; SRP54 (IntAct) [PMID 28007913]; SRPK1 (IntAct) [PMID 28007913]; SRPK2 (IntAct) [PMID 28007913]; SRPK3 (IntAct) [PMID 28007913]; SSNA1 (BioGRID) [PMID 33001583]; SSR3 (IntAct) [PMID 28007913]; SSR4 (IntAct) [PMID 28007913]; SSU72 (BioGRID) [PMID 33001583]; STAM (BioGRID) [PMID 33001583]; STAT3 (BioGRID) [PMID 33001583]; STIP1 (IntAct) [PMID 28007913]; STK3 (BioGRID) [PMID 33001583]; STK38 (BioGRID) [PMID 33001583].
BCAR1 interacts with STON2 (BioGRID) [PMID 33001583]; STRBP (BioGRID) [PMID 33001583]; STXBP1 (BioGRID) [PMID 33001583]; STXBP2 (BioGRID) [PMID 33001583]; SUGP1 (BioGRID) [PMID 33001583]; SUMF2 (BioGRID) [PMID 33001583]; SUMO3 (BioGRID) [PMID 33001583]; SUPT6H (BioGRID) [PMID 33001583]; SUPV3L1 (BioGRID) [PMID 33001583]; SYNE2 (IntAct) [PMID 28007913]; SYNJ1 (IntAct) [PMID 28007913]; TAF7 (BioGRID) [PMID 33001583]; TAF8 (BioGRID) [PMID 33001583]; TAOK2 (IntAct) [PMID 28007913]; TBCA (IntAct) [PMID 28007913]; TET2 (BioGRID) [PMID 29735542]; TEX264 (BioGRID) [PMID 33001583]; TFAM (IntAct) [PMID 28007913]; TFB1M (BioGRID) [PMID 33001583]; TFCP2 (IntAct) [PMID 28007913]; TIA1 (BioGRID) [PMID 33001583]; TIGAR (BioGRID) [PMID 33001583]; TIMM23B (BioGRID) [PMID 33001583]; TJP1 (IntAct) [PMID 28007913]; TKT (IntAct) [PMID 28007913].
BCAR1 interacts with TLK2 (BioGRID) [PMID 33001583]; TLN1 (BioGRID) [PMID 35831314]; TMED4 (BioGRID) [PMID 33001583]; TMEM41B (BioGRID) [PMID 33001583]; TMEM50B (BioGRID) [PMID 33001583]; TMOD1 (IntAct) [PMID 28007913]; TMOD3 (IntAct/BioGRID) [PMID 28007913, 33001583]; TMSB10 (IntAct) [PMID 28007913]; TMSB4X (IntAct) [PMID 28007913]; TNIP1 (BioGRID) [PMID 36898370]; TNIP2 (BioGRID) [PMID 27609421]; TNK2 (IntAct/BioGRID) [PMID 17038317, 36736316]; TNRC6C (BioGRID) [PMID 29395067]; TNS1 (BioGRID/HPRD) [PMID 8810278, 11493697]; TNS3 (IntAct/BioGRID) [PMID 15140944, 19732724]; TOMM6 (BioGRID) [PMID 33001583]; TOR1AIP2 (BioGRID) [PMID 33001583]; TPM3 (IntAct) [PMID 28007913]; TPP1 (IntAct) [PMID 28007913]; TRAFD1 (BioGRID) [PMID 33001583]; TRIM25 (BioGRID) [PMID 29117863]; TRIM29 (BioGRID) [PMID 33001583]; TRIM67 (BioGRID) [PMID 36215168]; TRIOBP (IntAct) [PMID 28007913]; TRIP4 (IntAct) [PMID 28007913].
BCAR1 interacts with TRIP6 (IntAct/BioGRID/HPRD) [PMID 11782456, 14688263]; TRMT11 (BioGRID) [PMID 33001583]; TRMT1L (BioGRID) [PMID 33001583]; TRMT2A (BioGRID) [PMID 33001583]; TSEN34 (BioGRID) [PMID 22863883]; TSG101 (BioGRID) [PMID 27764233]; TTC9C (BioGRID) [PMID 33001583]; TTI2 (BioGRID) [PMID 33001583]; TUBA1C (IntAct) [PMID 28007913]; TUBA4A (IntAct/HPRD) [PMID 16169070]; TUBB8 (IntAct/BioGRID) [PMID 28007913, 33001583]; TXNDC5 (IntAct) [PMID 28007913]; UACA (IntAct) [PMID 28007913]; UBAP2 (BioGRID) [PMID 33001583]; UBAP2L (IntAct) [PMID 28007913]; UBE2R2 (BioGRID) [PMID 33001583]; UBL5 (BioGRID) [PMID 33001583]; UBP1 (IntAct) [PMID 28007913]; UBR5 (BioGRID) [PMID 33001583]; UHRF2 (IntAct/BioGRID) [PMID 21952639]; UNK (BioGRID) [PMID 29395067]; UPF1 (IntAct) [PMID 28007913]; UPF3B (BioGRID) [PMID 33001583]; UQCR10 (BioGRID) [PMID 33001583]; URI1 (BioGRID) [PMID 33001583].
BCAR1 interacts with USP1 (BioGRID) [PMID 33001583]; USP10 (IntAct) [PMID 28007913]; USP2 (IntAct/BioGRID) [PMID 32296183]; USP54 (BioGRID) [PMID 33001583]; UTP3 (BioGRID) [PMID 33001583]; UTP6 (BioGRID) [PMID 33001583]; UVRAG (BioGRID) [PMID 33001583]; VCL (IntAct/BioGRID) [PMID 11577104, 32296183, 34079125, 35831314]; VCP (BioGRID) [PMID 29540532]; VPS11 (IntAct/BioGRID/HPRD) [PMID 16169070]; VPS39 (IntAct) [PMID 28007913]; WDR73 (BioGRID) [PMID 33001583]; WIZ (BioGRID) [PMID 33001583]; WNK2 (BioGRID) [PMID 33001583]; XAB2 (BioGRID) [PMID 33001583]; XYLB (BioGRID) [PMID 33001583]; YBEY (BioGRID) [PMID 33001583]; YES1 (IntAct/BioGRID) [PMID 32296183]; YIPF6 (BioGRID) [PMID 33001583]; YWHAB (IntAct/BioGRID) [PMID 35271311, 36931259]; YWHAE (IntAct/BioGRID) [PMID 17979178, 28007913, 35271311]; YWHAG (IntAct/BioGRID) [PMID 35271311, 36931259]; YWHAH (IntAct/BioGRID) [PMID 17979178, 35271311, 36931259]; YWHAQ (BioGRID) [PMID 35271311]; YWHAZ (BioGRID/HPRD) [PMID 10026197, 35271311, 36931259].
BCAR1 interacts with ZC3H15 (IntAct) [PMID 28007913]; ZC3HC1 (BioGRID) [PMID 33001583]; ZFHX3 (BioGRID) [PMID 33001583]; ZNF124 (BioGRID) [PMID 33001583]; ZNF24 (BioGRID) [PMID 33001583]; ZNF281 (BioGRID) [PMID 33001583]; ZNF337 (BioGRID) [PMID 33001583]; ZNF768 (BioGRID) [PMID 33001583]; ZYX (IntAct/BioGRID) [PMID 11782456].
BCAR1 is in a complex with ABI1 (CORUM) [PMID 23740246]; ABL1 (CORUM) [PMID 23740246]; ACTN1 (CORUM) [PMID 11113628]; CBL (CORUM) [PMID 11071869]; CDC42 (CORUM) [PMID 17038317]; CDH1 (CORUM) [PMID 11113628]; CRK (CORUM) [PMID 11071869, 11146654, 17038317]; CTNNB1 (CORUM) [PMID 11113628]; DOCK1 (CORUM) [PMID 11146654]; ESR1 (CORUM) [PMID 15020686]; GRB2 (CORUM) [PMID 11071869]; JUP (CORUM) [PMID 11113628]; MMP14 (CORUM) [PMID 22291036]; NPHP1 (CORUM) [PMID 15661758]; NPHP4 (CORUM) [PMID 15661758]; PIK3R1 (CORUM) [PMID 11071869, 15020686]; PKD1 (CORUM) [PMID 11113628]; PTK2 (CORUM) [PMID 9148935, 11113628, 22291036]; PXN (CORUM) [PMID 11113628]; SH3KBP1 (CORUM) [PMID 11071869]; SOS1 (CORUM) [PMID 11071869]; SRC (CORUM) [PMID 9148935, 11113628, 15020686]; TLN1 (CORUM) [PMID 11113628]; TNK2 (CORUM) [PMID 17038317]; VCL (CORUM) [PMID 11113628].